antibacterial humoral response (GO:0019731)
Rattus norvegicus, miEAA, GO Annotations indirect mature

microRNAs (1):
rno-miR-195-5p
